# Opitz GBBB Syndrome, X-Linked

Organism: Homo sapiens
Source: Enrichr library DisGeNET
Set type: genes associated with a disease
Resource: https://www.disgenet.org

Genes (22):
AKT1, CD276, COIL, CTCF, ERCC1, ERCC2, GADD45A, IBSP, IGF2, MEFV, MID1, MID1IP1, MID2, MIR211, MTHFR, PPP2CA, PTPA, RFPL1, SGSM3, TMSB10, TP53, TRIM17
